# MP_ABNORMAL_HYPOGLOSSAL_CANAL_MORPHOLOGY

Organism: Mus musculus
Source: MSigDB 2026.2.Mm, Mammalian Phenotype Ontology

any structural anomaly of the bony canal in the occipital bone through which the hypoglossal nerve emerges from the skull

Members (10):
- 4933434E20Rik
- Actn4 (actinin alpha 4)
- Chtop (chromatin target of PRMT1)
- D930028M14Rik (RIKEN cDNA D930028M14 gene)
- Dbn1 (drebrin 1)
- Gas1 (growth arrest specific 1)
- H13 (histocompatibility 13)
- Nsun2 (NOL1/NOP2/Sun domain family member 2)
- Prrc2b (proline-rich coiled-coil 2B)
- Sh3pxd2a (SH3 and PX domains 2A)

Exact source: MP:0013824
